Organism: Mus musculus
Source: Gene Ontology annotations (part 1 of 5)
Aspect: cellular component
Further genes annotated only to more specific terms: 4426
Evidence codes: EXP inferred from experiment; HDA high-throughput direct assay; IBA biological aspect of ancestor; IC inferred by curator; IDA direct assay; IEA electronic annotation; IGI genetic interaction; IMP mutant phenotype; ISA sequence alignment; ISM sequence model; ISO sequence orthology; ISS sequence or structural similarity; NAS non-traceable author statement; RCA reviewed computational analysis; TAS traceable author statement

Genes annotated directly (1907):
- Abcb11: located in, IDA PMID:11279518; IEA
- Abcb4: located in, IDA PMID:11279518; IEA
- Abcc2: located in, IDA PMID:11279518; IEA
- Abcg2: is active in, IDA PMID:12851395 | located in, IEA
- Abcg5: located in, IDA (part of liver) PMID:15040800; IDA (part of intestine) PMID:15040800; IEA
- Abhd12: located in, IDA PMID:18096503
- Abhd17a: is active in, IDA PMID:38198890
- Abhd6: is active in, IBA | located in, IDA PMID:18096503
- Acp3: located in, IDA PMID:17658863
- Acsl6: is active in, IBA | located in, ISO
- Acy3: located in, IDA PMID:14656720
- Adam17: located in, IDA (part of neuron) PMID:26651291
- Adam1a: located in, NAS PMID:12095680; IEA
- Adam1b: located in, NAS PMID:12095680; IEA
- Adam22: located in, IDA PMID:20089912
- Adam24: located in, EXP PMID:11309208; IEA
- Adam33: located in, NAS PMID:11814695
- Adcy1: located in, EXP PMID:9662407; IEA
- Adcy10: located in, IDA (part of sperm) PMID:19144954
- Adcy2: located in, IDA PMID:9870949; ISS; IEA; ISO
- Adcy3 (adenylate cyclase 3): located in, IDA PMID:11055432; ISO
- Adcy5: located in, IDA PMID:17593019; ISS; IEA; ISO
- Adcy6: located in, ISS; ISO; IEA
- Adcy9: located in, IDA (part of heart) PMID:8662814; IDA (part of lung) PMID:8662814; IDA (part of liver) PMID:8662814; IDA (part of brain) PMID:8662814; 8 more
- Add1: located in, IDA PMID:10485892
- Add2: located in, IDA PMID:10485892
- Add3: located in, IDA PMID:10485892
- Adgre5: located in, TAS PMID:10501980; IEA
- Adgrv1: located in, NAS PMID:11606593; IEA
- Adora2a: located in, IDA (part of corpus striatum) PMID:10908627; IDA PMID:8738226; IEA
- Adra1a: located in, IDA PMID:9630362; IEA
- Adra1b: located in, IDA (part of liver) PMID:11923452; IEA
- Adrb1: located in, IMP (part of heart) PMID:8693001; IMP (part of lung) PMID:8693001; IEA
- Adrb2: located in, IDA PMID:2834198; IDA (part of hepatocyte; part of liver) PMID:6321299; IEA
- Adrb3: located in, IDA (part of brown adipocyte) PMID:7738011; IEA
- Agk: located in, IDA PMID:15252046; IMP (part of erythrocyte) PMID:20080761; IEA
- Aip: located in, IDA PMID:15082773
- Akirin2 (akirin 2): located in, IDA PMID:30801883; IEA
- Akt1: is active in, IEA; ISO
- Aldh3a1: is active in, IBA | located in, IDA PMID:25286108
- Aldh3a2: is active in, IBA | located in, IDA PMID:25286108; IEA
- Aldoa: located in, IDA PMID:18676612
- Amigo1: is active in, IBA | located in, ISO PMID:12629050
- Amigo2: is active in, IBA | located in, ISO PMID:12629050
- Amigo3: is active in, IBA | located in, IEA; ISO PMID:12629050
- Ank: located in, IDA PMID:11326272; IEA; ISO
- Ank1: located in, IDA (part of erythrocyte) PMID:18723693; IEA
- Ank3: is active in, IBA | located in, IDA PMID:7615634; IEA
- Ankra2: located in, IDA PMID:11095640; IEA; ISO
- Antxr2: located in, IDA PMID:19617532; IEA; ISS
- Anxa1: located in, EXP PMID:23727357; IEA; ISO
- Anxa2: located in, ISO PMID:23525114
- Anxa6: located in, ISO (part of ureteric bud) PMID:23525114
- Ap3s1: part of, IMP PMID:16837549
- Apba1: located in, NAS PMID:15863617; IDA PMID:18054859
- Aph1a: located in, IEA; ISO; ISA PMID:12297508
- Aph1c: located in, IEA; ISA PMID:12297508
- Aplp1 (amyloid beta precursor like protein 1): located in, TAS PMID:10460257; IDA PMID:16314516; IEA
- App: located in, IDA (part of cell of skeletal muscle; part of skeletal musculature) PMID:10845772; TAS PMID:11877420; IDA PMID:12927782; IDA PMID:15886206; 4 more
- Aqp1: located in, IDA (part of metanephros) PMID:12181190; IDA (part of retina) PMID:15952169; IDA (part of metanephros) PMID:15952169; IDA (part of adenohypophysis pars anterior) PMID:18511498; 2 more
- Aqp2: located in, IDA (part of collecting duct) PMID:15632412; IEA; ISM PMID:10191086; ISO PMID:22375059
- Aqp4: located in, NAS PMID:8660998; IEA
- Arfrp1: located in, IDA PMID:11839814; IEA
- Arhgdia: is active in, IBA | located in, IDA PMID:25074804
- Arhgdig: is active in, IBA | located in, IDA PMID:8939998
- Arl6: located in, IDA PMID:10508919; IDA (part of testis) PMID:22139371
- Arl6ip1 (ADP-ribosylation factor-like 6 interacting protein 1): located in, IDA PMID:10995579
- Armc5: located in, IDA (part of embryo) PMID:28911199
- Arrdc5: located in, IDA PMID:37069147; EXP PMID:37997706; IEA
- Arsa: located in, IDA PMID:12080020
- Art1: located in, IDA PMID:8704249; IDA PMID:9052744
- Art2b (ADP-ribosyltransferase 2b): located in, TAS PMID:8631807
- Art5: located in, IDA PMID:8703012; IEA
- Asah2: located in, IDA PMID:10753931
- Asic2 (acid-sensing ion channel 2): located in, IDA PMID:9368048; IEA
- Asic5: located in, IC PMID:20656685; IEA
- Asph (aspartate-beta-hydroxylase): located in, IEA; ISS PMID:10956665
- Asprv1: located in, NAS PMID:16837463; IEA
- Astn1: is active in, IBA | located in, IDA PMID:20573900
- Astn2: is active in, IBA | located in, IDA PMID:20573900; IEA
- Atat1: is active in, IDA PMID:27976998
- Atf2: located in, IDA PMID:15030387
- Atg12: located in, IMP (part of erythrocyte) PMID:20080761
- Atg5 (autophagy related 5): located in, IEA; ISO PMID:23093945
- Atp1a1: located in, IDA (part of metanephros) PMID:15755730; IEA; ISS; ISO
- Atp2a1: is active in, IBA | located in, IEA; ISS
- Atp2a2: is active in, IBA | located in, IDA (part of brain) PMID:16407245; IEA; ISO PMID:22375059
- Atp2c1: located in, TAS PMID:10951186; IEA
- Atp5f1a (ATP synthase F1 subunit alpha): located in, IMP (part of erythrocyte) PMID:20080761; IEA; ISO
- Atp6v0b: is active in, IBA | located in, IDA PMID:11441017; IEA; ISO
- Atp6v0e: located in, IEA; ISO PMID:9556572
- Atp6v1b1: located in, IDA (part of renal cortex) PMID:14585495; IDA (part of renal medulla) PMID:14585495
- Atp6v1g3: located in, IC PMID:12527205
- Atp7a: located in, IDA PMID:15634671; IDA (part of liver) PMID:9215672; IDA (part of metanephros) PMID:9215672; IEA; 1 more
- Atp7b: located in, IDA (part of brain) PMID:10441329; IDA PMID:15634671; IEA
- Atp8a2: located in, IDA PMID:22912588; IEA
- Atp8b3 (ATPase, class I, type 8B, member 3): located in, IDA (part of spermatid) PMID:14975727; IEA
- Atp8b5: located in, IDA PMID:19657017; IEA
- Aven: located in, IEA; ISO; ISS PMID:10949025
- Axin1: located in, EXP PMID:19141611; IEA
- B9d1: located in, IDA PMID:22179047
- B9d2: located in, IDA PMID:22179047
- Bace1: located in, IDA PMID:15886206; IEA
- Bambi: located in, IEA; ISA PMID:11165491
- Bax: located in, ISS PMID:8358790
- Bbs2: is active in, IBA | located in, IDA (part of testis) PMID:22139371
- Bbs4: located in, IDA (part of testis) PMID:22139371; IEA
- Bbs7: is active in, IBA | located in, IDA (part of testis) PMID:22139371
- Bbs9: is active in, IBA | located in, IDA (part of testis) PMID:22139371
- Bcar1 (breast cancer anti-estrogen resistance 1): located in, IMP PMID:22801373
- Bcar3: located in, IMP PMID:22801373
- Bcl2: located in, IDA (part of brain) PMID:8030757; IDA (part of brain venous system) PMID:8030757; IEA; ISO PMID:7896880
- Bcl2l1: located in, IDA PMID:26582200; IEA
- Bcl2l10: located in, IDA PMID:9878060; ISO PMID:11689480
- Bcl2l11: located in, IDA (part of T cell) PMID:15136728; IEA
- Bcl2l13: is active in, IBA | located in, IEA; ISO; ISS PMID:11262395
- Becn1: located in, ISS PMID:9765397
- Bid: located in, IDA PMID:23744079; IDA PMID:8918887
- Birc6: located in, IDA PMID:9628897
- Bloc1s6: is active in, IDA PMID:19010779 | located in, ISS; IEA; ISO
- Bsnd: located in, ISO PMID:11687798
- Btc (betacellulin, epidermal growth factor family member): located in, ISS PMID:11004502
- C1qtnf5: located in, IDA PMID:17122142
- C2cd2l: located in, IDA PMID:24012759
- Ca15: located in, IDA PMID:16083424
- Ca4: located in, IDA PMID:16083424
- Cacna1b: located in, IDA PMID:18054859; IEA; ISS; ISO
- Cacna1c: located in, IDA (part of bladder) PMID:15132976; IEA; ISO
- Cald1: located in, IDA PMID:2909534
- Calm2: located in, IDA (part of brain) PMID:33199372
- Calr (calreticulin): located in, IEA; ISO PMID:22572157
- Cant1: is active in, IBA | located in, IEA; ISO; ISO PMID:12167635
- Canx: located in, IDA PMID:12927782; IDA PMID:22375059
- Capza1: located in, IDA (part of erythrocyte) PMID:18723693
- Capza2: located in, IDA (part of erythrocyte) PMID:18723693
- Capza3 (capping actin protein of muscle Z-line subunit alpha 3): located in, IDA (part of erythrocyte) PMID:18723693
- Capzb: located in, IDA (part of erythrocyte) PMID:18723693
- Cask: located in, NAS PMID:15863617; IDA PMID:18054859
- Cast: located in, IDA (part of liver) PMID:11090425; ISO
- Cav1: located in, IDA (part of brain) PMID:10460238; IDA PMID:11316799; IDA (part of sperm) PMID:11784086; IDA PMID:16731532; 2 more
- Cav2: located in, IDA (part of macrophage) PMID:11316799
- Cav3: located in, IDA PMID:10835421; IDA (part of heart left ventricle) PMID:15541368; IDA (part of cardiac muscle cell; part of heart) PMID:21296051
- Ccdc88b: located in, IDA PMID:25403443; IEA
- Cckbr: located in, IDA (part of brain) PMID:8876222; IDA (part of pancreas) PMID:8876222; IEA
- Ccl5: is active in, IEA
- Ccnb1: located in, IDA PMID:9539739
- Ccnb2 (cyclin B2): located in, IDA PMID:9539739
- Ccnyl1: located in, IDA PMID:26305884
- Ccpg1: is active in, IBA | located in, IDA PMID:17000758
- Cd209a: located in, ISS PMID:11581173; ISS PMID:11684292
- Cd209b: located in, TAS PMID:11581173; IEA
- Cd209d: located in, IEA; ISS PMID:11581173
- Cd209e: located in, IEA; ISS PMID:11581173
- Cd24a (CD24a antigen): located in, IDA (part of brain) PMID:11283023; ISS; IEA; ISO; 1 more
- Cd34: located in, IDA (part of endothelial cell; part of lung) PMID:17717145; IEA
- Cd36: located in, IDA PMID:23395392; IEA
- Cd38: located in, IDA PMID:12403647; IEA
- Cd53: located in, EXP PMID:22847234; IEA
- Cd81: located in, IDA PMID:23395392; IEA; ISO
- Cd9: located in, EXP PMID:11805154; IDA PMID:23395392; IEA; ISO
- Ceacam1 (CEA cell adhesion molecule 1): located in, ISO PMID:11994468
- Celsr1: located in, IDA (part of embryo) PMID:20353824; IEA
- Cerk: located in, ISS; IEA; ISO; ISO PMID:11956206
- Chmp4b: located in, IDA (part of brain; part of cerebral cortex neuron) PMID:17683935
- Chrm4: located in, IDA PMID:7916637; IEA
- Chrna1 (cholinergic receptor nicotinic alpha 1 subunit): located in, IDA PMID:20053883; IEA
- Chrna4: located in, IDA PMID:11906696; IDA PMID:19246390; IEA
- Chrna7: located in, IDA (part of brain) PMID:11834293; IDA PMID:19246390; IEA
- Cib1: located in, IDA PMID:10366599; ISS; IEA; ISO
- Clca1: located in, IDA PMID:12019299
- Cldn1: located in, NAS PMID:9647647; IEA
- Cldn2: located in, NAS PMID:9647647; IEA
- Cldn3: located in, NAS PMID:9892664; IEA
- Cldn4 (claudin 4): located in, NAS PMID:9892664; IEA
- Cldn6: located in, NAS PMID:9892664; IEA
- Cldn7: located in, NAS PMID:9892664; IEA
- Cldn8: located in, NAS PMID:9892664; IEA
- Clec4a2: located in, TAS PMID:10438934
- Clhc1 (clathrin heavy chain linker domain containing 1): is active in, IDA PMID:19010779
- Clic3: is active in, IBA | located in, ISS; IEA
- Clmn: located in, IEA; ISS PMID:11386753
- Clstn1: located in, IDA PMID:11161476; IEA
- Cltc: located in, IMP (part of erythrocyte) PMID:20080761; IEA
- Clu (clusterin): colocalizes with, IEA; ISO
- Cnga1: located in, IDA PMID:15634774; IEA
- Cngb1: located in, IDA (part of olfactory receptor cell) PMID:15634774
- Cnp (2',3'-cyclic nucleotide 3' phosphodiesterase): located in, IDA PMID:12590258; IEA
- Cntnap2: located in, IDA PMID:11567047; ISS; IEA; ISO
- Cobl: located in, IDA PMID:21725280; IEA
- Colec12 (collectin sub-family member 12): located in, IEA; ISS PMID:11564734
- Coro7: located in, IDA PMID:15327992
- Cpeb1: located in, IDA PMID:16314516; IEA
- Cplx3: located in, IDA PMID:15911881
- Cpne6: located in, IDA PMID:9886090
- Cpox: located in, IMP (part of erythrocyte) PMID:20080761
- Creb3l3: located in, IDA PMID:16469704
- Crk: located in, IMP PMID:22801373
- Csf1r: located in, IDA PMID:2408759
- Ctnnb1 (catenin beta 1): located in, IDA PMID:11731231; IDA PMID:12055200; IDA PMID:12432063; IDA PMID:12611902; 9 more
- Ctnnd1: located in, IDA PMID:14657280
- Ctss: located in, IDA PMID:11854359
- Cuzd1: located in, NAS PMID:9480914; IEA; ISO
- Cxcl16: located in, IDA PMID:11017100; IEA
- Cyb5a: located in, IEA; ISO PMID:22375059
- Cys1: located in, IDA (part of kidney collecting duct cell) PMID:24349431
- Cysltr2: located in, IDA PMID:11591709; IEA
- Dag1: located in, IDA (part of future spinal cord) PMID:23217742; IEA; ISO
- Dbn1: located in, IDA (part of brain) PMID:15084279
- Dcstamp: located in, NAS PMID:15452179; IEA
- Ddhd2: is active in, IMP (part of brain) PMID:25267624 | located in, IDA (part of brain) PMID:25267624
- Ddi2: located in, IDA PMID:15601832
- Dgat1: located in, IDA PMID:10802663; IDA PMID:11481335; IDA PMID:12077311; IEA; 1 more
- Dgat2: located in, IDA PMID:11481335; IDA PMID:12077311; IEA; ISO
- Dgcr2: is active in, IBA | located in, IDA PMID:8630060; IEA
- Dhrs7b: is active in, IBA | located in, IDA PMID:28930673
- Dlg4: located in, IDA PMID:15082773; IDA (part of brain) PMID:15978582; ISO
- Dmtn: located in, IDA (part of erythrocyte) PMID:18723693; IEA
- Dnajc1: located in, TAS PMID:14668352
- Dnajc5: is active in, IBA | located in, EXP PMID:17034881; ISS; IEA
- Dpep2: located in, IDA PMID:12738806; IEA
- Dpep3: located in, IDA PMID:12738806; IEA
- Dpm2: located in, ISM PMID:9724629
- Dpp6: located in, IDA PMID:24225951; ISO
- Dpysl2: colocalizes with, ISS; ISO | located in, IEA
- Drd1: located in, IDA PMID:7809078; IDA PMID:8738226; IDA PMID:9016340; IEA
- Drd2: located in, IDA PMID:7706278; IEA; ISO
- Drd3: located in, IDA (part of glial cell; part of telencephalon) PMID:9651217; IDA (part of olfactory tubercle) PMID:9651217; IEA; ISO
- Dst: is active in, IBA | located in, IDA PMID:16289082; IEA
- Dynll1: located in, IDA (part of T cell) PMID:15136728
- Dynlt2a1: located in, IDA (part of sperm) PMID:7601308; IEA
- Ehd2: located in, IDA PMID:14676205; IDA PMID:24508342
- Eif2b1: located in, IEA; ISO PMID:9235896
- Emcn: located in, TAS PMID:9864158; IEA; ISA PMID:11418125
- Enpp1: located in, IDA PMID:1647027
- Entpd8: located in, IDA PMID:15122917
- Epb41: located in, IDA (part of erythrocyte) PMID:18723693
- Epb42: located in, IDA (part of erythrocyte) PMID:18723693; IEA
- Ephb1: located in, IDA PMID:12093895; IEA
- Eprs1: located in, EXP PMID:28178239; IEA; ISO
- Erbb2: located in, NAS PMID:15609325; IEA
- Erh: located in, HDA (part of mesenchymal stem cell; part of osteoblast) PMID:16210410
- Ero1b (endoplasmic reticulum oxidoreductase 1 beta): located in, IDA (part of islets of Langerhans) PMID:20308425
- Extl3: is active in, ISO | located in, IEA
- Fads2: is active in, IBA | located in, TAS PMID:9867867
- Faim2: located in, IDA PMID:26582200
- Fam168b: is active in, IDA PMID:20716133
- Fbxw7: located in, NAS PMID:23858059
- Fbxw7as1 (F-box and WD-40 domain protein 7 antisense transcript 1): located in, IDA PMID:16293765
- Fcgr2b: located in, IDA PMID:8552190
- Ffar3: is active in, IDA PMID:19047060 | located in, IEA
- Fkbp10: located in, IDA PMID:7493967
- Fkbp1a: located in, IDA PMID:12704193; ISO
- Flot1: located in, IDA (part of cell of skeletal muscle) PMID:16455755; IDA (part of metanephros) PMID:21413931
- Flot2: located in, IDA PMID:15886206; IEA
- Folh1: located in, IDA PMID:21908619
- Folr1: located in, TAS PMID:11111049
- Foxo3: located in, IDA PMID:15383658
- Frey1: is active in, IDA PMID:36787362
- Fth1: is active in, IDA PMID:29074498
- Furin: located in, TAS PMID:12360192; IEA
- Fxyd2: located in, IDA (part of metanephros) PMID:15755730; IEA
- Gaa: located in, IMP (part of erythrocyte) PMID:20080761
- Gabbr1: located in, IDA (part of brain) PMID:20400944; IEA
- Gal3st1: located in, IEA; ISS PMID:11917099
- Gal3st2: located in, IDA PMID:15926885; IEA
- Gas1 (growth arrest specific 1): located in, IDA PMID:11906213
- Gas2: located in, EXP PMID:8120096; IEA
- Gbgt1: located in, TAS PMID:14573676; IEA
- Gde1: located in, IDA PMID:25596343
- Gdpd1: located in, IDA PMID:25596343; IEA
- Gdpd5: located in, IDA PMID:17275818
- Gfap: located in, IDA (part of brain) PMID:11283023
- Ggn: located in, NAS PMID:12574169
- Ggt5: located in, EXP PMID:12163373; IEA
- Ghr (growth hormone receptor): located in, IDA (part of hepatocyte) PMID:11834450; IEA; ISO
- Ghrhr (growth hormone releasing hormone receptor): located in, IDA PMID:10537133; IEA; ISO
- Gigyf2: is active in, IBA | located in, IDA (part of brain) PMID:20670374
- Gipc1: located in, IDA PMID:9770488; ISS; IEA; ISO
- Gja1 (gap junction protein, alpha 1): located in, IDA (part of brain) PMID:15084279
- Gli2: located in, IDA PMID:19286674
- Glmp: located in, IDA PMID:19489740
- Glra1: located in, IDA (part of spinal cord) PMID:1371219; IDA (part of spinal cord) PMID:17114051; IDA (part of spinal cord) PMID:9145798; IEA
- Glrb: located in, IDA PMID:17145751; IEA; ISA PMID:17145751
- Gnao1: located in, TAS PMID:8078103; ISS; IEA
- Gnaq: located in, IDA PMID:9016340
- Gnas: located in, IDA PMID:9016340; IMP PMID:9322912; ISO
- Gnat1: located in, TAS PMID:3923359; IEA
- Gnat2: located in, TAS PMID:11095744; IEA
- Gnaz: located in, TAS PMID:3923359; IEA
- Gnb5: located in, EXP PMID:8071339; IEA
- Gng13: located in, TAS PMID:10679242
- Golim4: is active in, IBA | located in, ISO; IEA
- Gpd1l: located in, IDA PMID:17967977
- Gpr142: located in, IC PMID:16378626; IEA
- Gpr158: located in, IDA PMID:22689652; IEA
- Gpr45: located in, IEA; ISS PMID:11027574
- Gpr63: located in, IEA; ISS PMID:11027574
- Grb2: located in, IDA PMID:15983387
- Gria1: located in, IDA (part of CNS neuron (sensu Vertebrata); part of cerebral cortex) PMID:17093100; IEA
- Gria2: located in, IDA PMID:14687553; IDA (part of CNS neuron (sensu Vertebrata); part of cerebral cortex) PMID:17093100; IDA (part of diencephalon) PMID:18190519; IDA (part of brainstem) PMID:18190519; 1 more
- Gria3: located in, IDA (part of CNS neuron (sensu Vertebrata); part of cerebral cortex) PMID:17093100; IEA
- Grid2: located in, IDA PMID:15579147; IEA
- Grik1: located in, IDA PMID:15014126; IEA
- Grik2: located in, IDA (part of hippocampus CA3) PMID:12954862; IDA PMID:15014126; IEA
- Grik4: located in, IDA (part of hippocampus CA3) PMID:12954862; IEA
- Grik5: located in, IDA (part of hippocampus CA3) PMID:12954862; IEA
- Grin1: located in, IDA PMID:10846156; IDA (part of CNS neuron (sensu Vertebrata); part of cerebral cortex) PMID:17093100; IDA PMID:8840015; IDA PMID:9003035; 2 more
- Grin2a: located in, IDA PMID:18054859; IDA PMID:8840015; IDA PMID:9003035; IEA
- Grin2b: located in, IDA PMID:10846156; IDA PMID:33158444; IDA PMID:8840015; IDA PMID:9003035; 1 more
- Grk2: located in, IDA PMID:15218143
- Gsdme: is active in, IBA; ISO | located in, ISS; IEA; ISO
- Gucy2g: located in, IDA PMID:14713286; IEA; ISS PMID:9422765
- Gypc: is active in, IBA | located in, IDA (part of erythrocyte) PMID:18723693
- H2-Ab1: located in, IDA PMID:7584146; IEA
- H2-DMb2: located in, IDA PMID:7584146; IEA
- H60b: located in, IDA PMID:18209064; ISO
- Has1 (hyaluronan synthase 1): located in, IDA PMID:10617644; IEA
- Hcar1: is active in, IDA PMID:19047060 | located in, IEA
- Hcar2: is active in, IDA PMID:19047060 | located in, IDA PMID:12646212; IEA
- Hcn2: located in, IDA PMID:30886335; IEA
- Hcn3: located in, IDA PMID:30886335; IEA
- Hcst: located in, IEA; ISS PMID:10528161
- Herpud1: located in, IDA PMID:10922362
- Hexa: located in, IDA (part of B cell) PMID:11854359
- Hexb: located in, IDA (part of B cell) PMID:11854359
- Higd1a (HIG1 domain family, member 1A): located in, IDA PMID:16815968
- Hk1: located in, EXP PMID:9450953; IEA
- Homer1: located in, IDA PMID:15579147
- Hps4: located in, IEA; ISO; ISS PMID:12756248
- Hrh4: located in, IDA PMID:11561071; IEA
- Hsd17b8: located in, IDA (part of liver) PMID:8940387; IDA (part of metanephros) PMID:8940387
- Hspa5 (heat shock protein family A (Hsp70) member 5): is active in, IBA | located in, ISO PMID:23444373
- Hspd1: located in, IMP (part of erythrocyte) PMID:20080761
- Hvcn1: located in, IC PMID:16556803; IEA; ISO
- Icosl: located in, NAS PMID:11343122
- Ifitm5: located in, TAS PMID:11106657; IEA
- Ifnar2 (interferon (alpha and beta) receptor 2): located in, TAS PMID:9295335; IEA
- Ifngr1: is active in, IEA; ISO | located in, IEA
- Igf1r: located in, IDA (part of cerebellum) PMID:7931420; IEA; ISO
- Igf2r: located in, IDA PMID:2963825; IEA
- Ighm: located in, IDA PMID:9707605
- Igsf3: is active in, IDA PMID:27328461; IBA | located in, IEA
- Igsf8: is active in, IBA | located in, ISS; ISO; ISS PMID:11504738
- Il11ra1: located in, EXP PMID:26876177; IEA; ISO
- Il1rl1: located in, IDA (part of mast cell) PMID:7883081
- Il31ra: located in, ISO PMID:11877449
- Il3ra: located in, IDA PMID:19109256; IEA
- Inpp5b (inositol polyphosphate-5-phosphatase B): is active in, IBA | located in, IDA PMID:9525932; ISS; IEA; ISO
- Inpp5k: located in, ISS; IEA; ISO PMID:12536145
- Insr (insulin receptor): located in, IDA PMID:9447983; IEA; ISO
- Irak1: located in, IDA PMID:16831874; IEA
- Itch (itchy, E3 ubiquitin protein ligase): located in, IDA (part of T-helper 1 cell) PMID:14973438; IEA
- Itgam: located in, IDA PMID:12529407
- Itgav: located in, IDA PMID:20151413
- Itgb1: located in, IDA PMID:23395392
- Itgb2: located in, IDA (part of T cell) PMID:10601245; IDA PMID:23395392
- Itpkb: located in, IDA PMID:15381088
- Itpr1: is active in, ISO | located in, IEA
- Izumo1: located in, IDA PMID:15759005; IEA; ISO
- Izumo1r: located in, TAS PMID:11111049
- Jag1: colocalizes with, IEA; ISO | located in, IEA
- Jag2: located in, IDA PMID:15886206; IEA
- Jakmip1: located in, IEA; ISO PMID:14718537
- Jph2: located in, IDA (part of heart left ventricle) PMID:15541368
- Jph3: located in, TAS PMID:11906164
- Kcna1: is active in, IBA | located in, EXP PMID:22158511; IEA; ISO
- Kcna2: is active in, IBA | located in, EXP PMID:23332758; EXP PMID:8361541; EXP PMID:9852577; IEA; 1 more
- Kcna4: is active in, IBA | located in, IDA (part of regular ventricular cardiac myocyte) PMID:18603586; IEA; ISS; ISO
- Kcna5: is active in, IBA | located in, IDA (part of regular ventricular cardiac myocyte) PMID:18603586; IEA
- Kcna7: is active in, IBA | located in, EXP PMID:11896454; EXP PMID:16801386; EXP PMID:9488722; IEA
- Kcnab2: located in, EXP PMID:21357749; EXP PMID:8576199; IEA; ISS; 1 more
- Kcnc2: located in, IDA PMID:12000114; IEA; ISO
- Kcnd2: located in, IDA PMID:18603586; IEA
- Kcnd3: located in, IDA (part of regular ventricular cardiac myocyte) PMID:18603586; IEA
- Kcne2: located in, IDA PMID:18603586; IEA
- Kcnj15: located in, IC PMID:9882736; IEA
- Kcnj6: located in, EXP PMID:10562331; IDA PMID:10562331; IEA
- Kcnma1: located in, IDA (part of acinar cell; part of parotid gland) PMID:12388098; IC PMID:7687074; IEA; ISO
- Kcnmb1: located in, IDA (part of acinar cell; part of parotid gland) PMID:12388098; IEA; ISO
- Kcnq1: is active in, IBA | located in, NAS PMID:25441029; IEA
- Kcnq4: located in, IC PMID:16437162; IEA
- Kel: located in, IDA (part of erythrocyte) PMID:19544475
- Khdrbs1: located in, EXP PMID:12496368; ISS; IEA; ISO
- Kirrel3: located in, IDA PMID:12665856
- Kitl: located in, IDA PMID:12140361; IEA
- Kl: located in, ISS PMID:9537505
- Klb: located in, ISS PMID:9537505
- Kras: located in, IDA PMID:10085069; IGI with Icmt (part of fibroblast) PMID:14966563; IEA
- Kremen1: located in, NAS PMID:11267660; ISS PMID:11267660
- Ksr1: is active in, IBA | located in, EXP PMID:10409742; IEA; ISO; ISO PMID:22572157
- L1cam: located in, IDA (part of brain) PMID:11283023
- L2hgdh: located in, ISS; IEA; ISO; ISO PMID:15548604
- Lamp2: located in, IEA; ISO; ISO PMID:23093945
- Laptm4a: located in, IMP (part of erythrocyte) PMID:20080761; IEA
- Lbr: located in, IEA; ISO PMID:10671519
- Ldlrad3: located in, IDA (part of brain) PMID:21795536
- Lemd3: located in, ISO PMID:10671519
- Limk1: located in, IDA (part of brain microvascular endothelial cell) PMID:24792215
- Lin7a: located in, NAS PMID:15863617; IDA PMID:18054859
- Lin7b: located in, NAS PMID:15863617
- Lin7c: located in, NAS PMID:15863617
- Lipe: located in, IDA PMID:15550674
- Lnpep: located in, IMP PMID:11884418
- Lpcat1: located in, IDA PMID:18156367
- Lpcat2: located in, IDA PMID:18156367
- Lrig2: located in, IDA (part of neuron) PMID:26651291
- Lrp1: located in, IDA PMID:15082773; IEA
- Lrp10: located in, IDA PMID:11123907; IEA
- Lrp1b (low density lipoprotein-related protein 1B): located in, IDA PMID:15082773; IEA
- Lrp2: located in, IDA PMID:15082773; IEA
- Lrp5: located in, EXP PMID:12581525; IEA
- Lrp6: located in, IDA PMID:16126904
- Lrrc4c: located in, IEA; ISO; ISS PMID:14595443
- Lrrtm1: located in, ISS PMID:12676565
- Lrrtm2: located in, ISS PMID:12676565
- Lrrtm3: located in, ISS PMID:12676565
- Lrrtm4 (leucine rich repeat transmembrane neuronal 4): located in, ISS PMID:12676565
- Ltb4r2 (leukotriene B4 receptor 2): located in, IDA PMID:15866883; IEA
- Ltk: located in, IDA PMID:2836739; IEA; ISS; ISO
- Lynx1: located in, IDA PMID:11906696
- Lypd1: located in, IDA PMID:19246390
- Lypd3: located in, IEA; ISO PMID:15729693
- Lyve1: located in, EXP PMID:10187853; IEA
- M1ap: located in, NAS PMID:9927484
- Macf1: is active in, IBA | located in, ISS; ISO
- Magi1: located in, IDA PMID:9395497; IEA
- Map1lc3b: located in, IDA (part of goblet cell) PMID:24185898; IEA
- Map2k1: located in, EXP PMID:10409742; IEA; ISO
- Map2k2: located in, EXP PMID:10409742; IEA; ISO
- Mapk8ip1: located in, IDA PMID:10712642; IDA (part of brain) PMID:10712642
- Mapt: colocalizes with, ISO
- Marcks: located in, IDA PMID:12888215
- Mast1: located in, IDA PMID:10404183
- Mboat7: is active in, IBA | located in, IDA (part of brain) PMID:23097495
- Mcf2l: located in, IDA PMID:12637522
- Mcl1: located in, IDA PMID:16543145; IEA; ISO PMID:7896880
- Mcoln1: located in, IDA PMID:29019981; IEA; ISO; ISO PMID:11897010
- Mcub: located in, IDA PMID:23900286
- Mdh2: located in, IMP (part of erythrocyte) PMID:20080761
- Mep1a: located in, IDA (part of brush border epithelial cell; part of metanephros) PMID:8407940; IEA
- Mep1b (meprin 1 beta): located in, IDA (part of brush border epithelial cell; part of metanephros) PMID:8407940; IEA
- Met: located in, IDA PMID:7565774; IEA
- Mfsd8: located in, IDA PMID:26681805
- Mgat4d: located in, IDA PMID:20805325
- Mgll: is active in, IBA | located in, IDA PMID:18096503; IEA
- Mip: located in, IDA (part of lens fiber) PMID:17377981; NAS PMID:1840563; IEA
- Mks1: located in, IDA PMID:22179047
- Mme: located in, IDA (part of fibroblast) PMID:15944124
- Mogat1: located in, IDA PMID:12077311
- Mospd3: located in, IEA; ISS PMID:15533722
- Mpp1: located in, IDA (part of erythrocyte) PMID:18723693; IEA
- Mrgpra1: is active in, IDA PMID:30657454 | located in, IEA
- Ms4a3: located in, TAS PMID:11488981; IEA
- mt-Cytb: is active in, IBA | located in, IDA (part of brain) PMID:8030757; IDA (part of brain venous system) PMID:8030757; IEA
- Mtmr7: located in, IDA PMID:12890864
- Musk (muscle, skeletal, receptor tyrosine kinase): located in, IDA PMID:20053883
- Myo1c: located in, TAS PMID:15976448; ISO
- Myo5a: is active in, IBA | located in, ISO
- Naalad2: located in, IDA (part of testis) PMID:21908619
- Nat8: located in, NAS PMID:11397015; ISS; ISO
- Nat8f1: located in, NAS PMID:11397015; IEA; ISO
- Nat8f2: located in, NAS PMID:11397015; IEA; ISO
- Nat8f3: located in, NAS PMID:11397015; ISO
- Nat8f5: located in, NAS PMID:11397015; IEA; ISO
- Nceh1: is active in, IBA | located in, IDA (part of brain) PMID:15840715; IEA
- Ncf1: located in, IDA PMID:26021615; IEA; ISO
- Ncstn: located in, IDA PMID:11943765; IDA (part of fibroblast) PMID:15634781; IDA PMID:15886206; IEA; 2 more
- Ndfip1: located in, ISM PMID:11748237
- Ndfip2: located in, ISM PMID:11748237
- Nectin1 (nectin cell adhesion molecule 1): located in, ISO PMID:11090177
- Nedd4 (neural precursor cell expressed, developmentally down-regulated 4): located in, IDA (part of T-helper 1 cell) PMID:14973438
- Neo1: located in, IDA (part of neuron) PMID:26651291; IEA
- Nfam1: located in, IEA; ISO; ISS PMID:12615919

GO term: membrane
A lipid bilayer along with all the proteins and protein complexes embedded in it and attached to it.
Identifier: GO:0016020
Parent terms: is a cellular anatomical structure
Child terms with annotated genes: annulate lamellae (7); plasma membrane (6838); clathrin-coated pit (72); outer membrane (253); extrinsic component of membrane (201); organelle membrane (3707); phagophore assembly site membrane (22); nuclear outer membrane-endoplasmic reticulum membrane network (1289); coated membrane (102); side of membrane (773); plasma membrane region (1599); membrane protein complex (1289); membrane microdomain (361)
